# GGAGCGC

Organism: Gallus gallus
Source: miEAA, miRBase Seed family mature

microRNAs (2):
gga-miR-1765, gga-miR-6546-5p
